# SSBP1

Organism: Homo sapiens
Source: miEAA, NPInter mature

microRNAs (43):
- hsa-miR-105-3p
- hsa-miR-1183
- hsa-miR-1276
- hsa-miR-134-5p
- hsa-miR-142-3p
- hsa-miR-151a-3p
- hsa-miR-16-1-3p
- hsa-miR-212-5p
- hsa-miR-219a-5p
- hsa-miR-3118
- hsa-miR-3121-3p
- hsa-miR-3123
- hsa-miR-3145-3p
- hsa-miR-3167
- hsa-miR-3189-3p
- hsa-miR-362-3p
- hsa-miR-362-5p
- hsa-miR-369-3p
- hsa-miR-374a-3p
- hsa-miR-374b-3p
- hsa-miR-410-3p
- hsa-miR-4311
- hsa-miR-4782-5p
- hsa-miR-486-3p
- hsa-miR-496
- hsa-miR-500a-3p
- hsa-miR-500b-5p
- hsa-miR-502-3p
- hsa-miR-548l
- hsa-miR-548m
- hsa-miR-548s
- hsa-miR-5590-3p
- hsa-miR-578
- hsa-miR-583
- hsa-miR-590-3p
- hsa-miR-668-3p
- hsa-miR-671-3p
- hsa-miR-6866-3p
- hsa-miR-758-3p
- hsa-miR-876-5p
- hsa-miR-890
- hsa-miR-924
- hsa-miR-944
